Organism: Homo sapiens
Source: Harmonizome dataset GO Biological Process Annotations 2023
Set type: biological process
Association: gene-biological process associations from curated gene annotations
Measurement: association by literature curation

Genes (25):
ACE, ACVRL1, APOD, ARHGAP6, BCAS3, CLASP2, CORO1C, DMTN, DUSP22, DYNLL1, FAM107A, IKBKB, IL1B, ITGB1BP1, PHLDB2, PTEN, RCC2, ROBO2, ROCK1, ROCK2, SLIT1, SRC, THBS1, TLR2, TNF

Gene set: negative regulation of cell junction assembly
Any process that stops, prevents or reduces the frequency, rate or extent of cell junction assembly. (Gene Ontology, GO_1901889)
Link: http://amigo.geneontology.org/amigo/term/GO_1901889
